Phenotype: paraventricular organ
Organism: Danio rerio
Source: ZFIN single-gene phenotypes, by affected structure or process
Aspect: zebrafish anatomy
Diencephalic nucleus which is located anterior to the caudal tuberal nucleus and contains tyrosine hydroxylase immunoreactive CSF contacting bipolar cells.
Identifier: ZFA:0000475
Synonyms: PVO
Parent terms: is a diencephalic nucleus; part of caudal tuberculum

Genes whose perturbation gives this phenotype (5):
- lrrk2 (leucine-rich repeat kinase 2): (decreased amount) lrrk2<tud113/tud113> ZDB-PUB-210914-13
- maoa (monoamine oxidase a): (anterior region decreased distribution) mao<sa31732/sa31732> ZDB-PUB-211214-12; (medial region decreased distribution) mao<sa31732/sa31732> ZDB-PUB-211214-12; (medial region increased distribution) mao<sa31732/+> ZDB-PUB-211214-12; 1 more
- ntrk2b (neurotrophic tyrosine kinase, receptor, type 2b): (has fewer parts of type paraventricular organ serotonergic neuron) WT + MO2-ntrk2b ZDB-PUB-190216-5; (has fewer parts of type paraventricular organ serotonergic neuron) ntrk2b<sa13660/sa13660> ZDB-PUB-190216-5
- pink1 (PTEN induced kinase 1): (dopaminergic neuron decreased amount) pink1<sh397/sh397> ZDB-PUB-210325-6
- th2 (tyrosine hydroxylase 2): (serotonin biosynthetic process disrupted) WT + MO2-th2 + MO4-tp53 ZDB-PUB-130709-39
